multicellular organism development
Danio rerio, ZFIN single-gene phenotypes, by affected structure or process

The biological process whose specific outcome is the progression of a multicellular organism over time from an initial condition (e.g. a zygote or a young adult) to a later condition (e.g. a multicellular animal or an aged adult).

Identifier: GO:0007275
Parent terms: is a multicellular organismal process; is a anatomical structure development
Child terms with annotated genes: larval development (4); pattern specification process (660); primary sex determination (4); embryo development (1165); post-embryonic development (4); germ-line sex determination (2); female sex determination (32); male sex determination (24); hatching (74); tube development (733); development of animal secondary sexual characteristics (2); development of primary sexual characteristics (39); female sex differentiation (22); male sex differentiation (9); system development (1950); appendage development (62)
Aspect: biological process
Further genes annotated only to more specific terms: 2526

Genes whose perturbation gives this phenotype (16):
- brsk2b (BR serine/threonine kinase 2b): (delayed) brsk2b<zf3706/zf3706> (TU) ZDB-PUB-220628-9
- scgn (secretagogin, EF-hand calcium binding protein): (delayed) scgn<zf3193/zf3193> ZDB-PUB-230102-7; (delayed) scgn<zf3193/+> ZDB-PUB-230102-7
- unm_tk252: (arrested) unm_tk252<tk252> ZDB-PUB-060503-2
- unm_tg229b: (arrested) unm_tg229b<tg229b> ZDB-PUB-060503-2
- gh1 (growth hormone 1): (arrested) ghl<tq251/tq251> ZDB-PUB-060503-2; (arrested) ghl<to52b/to52b> ZDB-PUB-060503-2; (arrested) ghl<tu274/tu274> ZDB-PUB-060503-2
- ban: (arrested) ban<tf221/tf221> ZDB-PUB-060503-2
- fbxo5 (F-box protein 5): (arrested) fbxo5<ti245/ti245> ZDB-PUB-060503-2
- trl: (arrested) trl<ts225/ts225> ZDB-PUB-060503-2
- wal: (arrested) wal<t1968> ZDB-PUB-060503-2
- wee1 (WEE1 G2 checkpoint kinase): (arrested) wee1<hi2479Tg> ZDB-PUB-060503-2
- anh: (arrested) anh<m149> (AB) ZDB-PUB-060503-2; (arrested) anh<m403> (AB) ZDB-PUB-060503-2; (arrested) anh<m767> (AB) ZDB-PUB-060503-2
- skm: (arrested) skm<m88> (AB) ZDB-PUB-060503-2
- kap: (arrested) kap<ty236a/ty236a> ZDB-PUB-060503-2
- unm_tu274a: (arrested) unm_tu274a<tu274a> ZDB-PUB-060503-2
- zbtb7b (zinc finger and BTB domain containing 7B): (delayed) AB/TU + CRISPR1-zbtb7b + CRISPR2-zbtb7b ZDB-PUB-210519-7
- neo1a (neogenin 1a): (disrupted) WT + MO2-neo1a ZDB-PUB-040415-3
